nuclear inclusion body
Mus musculus, Gene Ontology annotations

An intranuclear focus at which aggregated proteins have been sequestered.

Identifier: GO:0042405
Parent terms: is a inclusion body; part of nucleus
Aspect: cellular component
Evidence codes: IDA direct assay; IEA electronic annotation; ISO sequence orthology; ISS sequence or structural similarity

Genes annotated directly (13):
- Rad18 (RAD18 E3 ubiquitin protein ligase): located in, ISS; ISO
- Slf1 (SMC5-SMC6 complex localization factor 1): located in, IDA PMID:22036607
- Nbn (nibrin): located in, ISS; IEA; ISO
- Stub1 (STIP1 homology and U-Box containing protein 1): located in, IEA; ISO
- Ifi204 (interferon activated gene 204): located in, IDA PMID:12513910
- Tpr (translocated promoter region, nuclear basket protein): located in, IDA PMID:12513910; ISS; ISO; IEA
- Nup153 (nucleoporin 153): located in, ISO; IEA
- Atxn1 (ataxin 1): located in, IDA PMID:15615787; ISS; IEA; ISO
- Ranbp2 (RAN binding protein 2): located in, ISS; IEA; ISO
- Nup98 (nucleoporin 98): located in, ISO
- Pabpn1 (poly(A) binding protein, nuclear 1): located in, ISS; ISO; IEA
- Nxf1 (nuclear RNA export factor 1): located in, IDA PMID:15615787
- Atxn3 (ataxin 3): located in, IDA (part of neuron; part of brain) PMID:17626202
